PMC9301135-DataSheet1.xlsx-down Genes After TF pertrubatio-Unnamed 6
Homo sapiens, Enrichr library Rummagene signatures

Study: PMC9301135
Set type: gene sets mined from supplementary tables of open-access papers
Resource: https://rummagene.com/

Labelled down (63):
- ADSS1 (adenylosuccinate synthase 1)
- ANKRD29 (ankyrin repeat domain 29)
- ARNT2 (aryl hydrocarbon receptor nuclear translocator 2)
- BACE2 (beta-secretase 2)
- CAMK1D (calcium/calmodulin dependent protein kinase ID)
- CCDC3 (coiled-coil domain containing 3)
- CCDC69 (coiled-coil domain containing 69)
- CDH11 (cadherin 11)
- CEMIP (cell migration inducing hyaluronidase 1)
- CHST2 (carbohydrate sulfotransferase 2)
- COL8A1 (collagen type VIII alpha 1 chain)
- CYP1A1 (cytochrome P450 family 1 subfamily A member 1)
- DEF6 (DEF6 guanine nucleotide exchange factor)
- EDNRB (endothelin receptor type B)
- ESAM (endothelial cell adhesion molecule)
- EVA1A (eva-1 homolog A, regulator of programmed cell death)
- F2RL1 (F2R like trypsin receptor 1)
- FAT4 (FAT atypical cadherin 4)
- FGF5 (fibroblast growth factor 5)
- FOXA2 (forkhead box A2)
- FZD1 (frizzled class receptor 1)
- GAL (galanin and GMAP prepropeptide)
- GJA1 (gap junction protein alpha 1)
- GPC6 (glypican 6)
- HAS2 (hyaluronan synthase 2)
- IFITM1 (interferon induced transmembrane protein 1)
- IFITM3 (interferon induced transmembrane protein 3)
- IGDCC4 (immunoglobulin superfamily DCC subclass member 4)
- IGFBPL1 (insulin like growth factor binding protein like 1)
- INHBB (inhibin subunit beta B)
- IRX3 (iroquois homeobox 3)
- IRX5 (iroquois homeobox 5)
- KCTD12 (potassium channel tetramerization domain containing 12)
- KHDRBS3 (KH RNA binding domain containing, signal transduction associated 3)
- KLF13 (KLF transcription factor 13)
- KRT81 (keratin 81)
- LAPTM5 (lysosomal protein transmembrane 5)
- LOX (lysyl oxidase)
- LPAR1 (lysophosphatidic acid receptor 1)
- MBOAT1 (membrane bound glycerophospholipid O-acyltransferase 1)
- NDRG1 (N-myc downstream regulated 1)
- NNMT (nicotinamide N-methyltransferase)
- NTN4 (netrin 4)
- PABPC4L (poly(A) binding protein cytoplasmic 4 like)
- PCLO (piccolo presynaptic cytomatrix protein)
- PRICKLE1 (prickle planar cell polarity protein 1)
- PRKAR2B (protein kinase cAMP-dependent type II regulatory subunit beta)
- PRSS12 (serine protease 12)
- PXDN (peroxidasin)
- RGS2 (regulator of G protein signaling 2)
- ROBO1 (roundabout guidance receptor 1)
- SATB1 (SATB homeobox 1)
- SHISA2 (shisa family member 2)
- SLAIN1 (SLAIN family member 1)
- SMCO4 (single-pass membrane protein with coiled-coil domains 4)
- SORCS2 (sortilin related VPS10 domain containing receptor 2)
- STEAP1 (STEAP family member 1)
- STEAP1B (STEAP family member 1B)
- STEAP2 (STEAP2 metalloreductase)
- TMEM71 (transmembrane protein 71)
- TRIB2 (tribbles pseudokinase 2)
- TRIM6 (tripartite motif containing 6)
- ZNF804A (zinc finger protein 804A)
